microRNA set: 19508715
Species: Homo sapiens
Database: miEAA, miRBase Pubmed precursor

microRNAs (9):
hsa-mir-1908, hsa-mir-1180, hsa-mir-2277, hsa-mir-2276, hsa-mir-1271, hsa-mir-1287, hsa-mir-2278, hsa-mir-1296, hsa-mir-1301
